# NONHSAG001438

Organism: Homo sapiens
Source: miEAA, NPInter mature

microRNAs (7):
hsa-miR-219a-5p, hsa-miR-34a-3p, hsa-miR-34c-5p, hsa-miR-449a, hsa-miR-449b-3p, hsa-miR-506-3p, hsa-miR-613
